Structure: TL.a
Species: Caenorhabditis elegans
Database: Alliance of Genome Resources curated wild-type expression
Description: cell, which is the anterior descendent of TL.
Identifier: WBbt:0006994
Parent terms: is a post-embryonic cell

Genes expressed here (7):
- ceh-20 (Homeobox protein ceh-20): (Nematoda Life Stage, in situ reporter) PMID:16824957
- dpy-22 (Mediator of RNA polymerase II transcription subunit 12): (Nematoda Life Stage, in situ reporter) PMID:15790964
- let-19 (Mediator of RNA polymerase II transcription subunit 13): (Nematoda Life Stage, in situ reporter) PMID:15790964
- lin-17 (Frizzled-4): (Nematoda Life Stage, in situ reporter) PMID:16631156
- mom-2 (Protein mom-2): (Nematoda Life Stage, in situ reporter) PMID:19154732
- psa-3 (Transcriptional coregulator psa-3): (Nematoda Life Stage, in situ reporter) PMID:16824957
- tcl-2 (T-cell defective protein 2): (Nematoda Life Stage, in situ reporter) PMID:12679102
